adhesion of symbiont to host cell
Homo sapiens, Gene Ontology annotations

The attachment of a symbiont to a host cell via adhesion molecules, general stickiness etc., either directly or indirectly.

Identifier: GO:0044650
Parent terms: is a adhesion of symbiont to host
Child terms with annotated genes: virion attachment to host cell (10)
Aspect: biological process
Evidence codes: IEA electronic annotation

Genes annotated directly (1):
- INHBB (inhibin subunit beta B): involved in, IEA

Further genes annotated to more specific terms (10):
- TMPRSS2 (transmembrane serine protease 2)
- HSP90AB1 (heat shock protein 90 alpha family class B member 1)
- GAS6 (growth arrest specific 6)
- ACE2 (angiotensin converting enzyme 2)
- DPP4 (dipeptidyl peptidase 4)
- LRRC15 (leucine rich repeat containing 15)
- NECTIN2 (nectin cell adhesion molecule 2)
- CD209 (CD209 molecule)
- CLEC4M (C-type lectin domain family 4 member M)
- ICAM1 (intercellular adhesion molecule 1)
